Curated Gene Ontology annotations of one organism
Evidence codes: EXP inferred from experiment; IDA direct assay; ISS sequence or structural similarity

4 iron, 4 sulfur cluster binding (molecular function, GO:0051539)
- cas4 (CRISPR-associated exonuclease Cas4): enables, ISS

D-glucose binding (molecular function, GO:0005536)
- gdh (Glucose 1-dehydrogenase): enables, IDA PMID:9238103

L-malate dehydrogenase (NAD+) activity (molecular function, GO:0030060)
- mdh (Malate dehydrogenase): enables, ISS

NAD+ binding (molecular function, GO:0070403)
- gdh: enables, IDA PMID:9238103

NADP+ binding (molecular function, GO:0070401)
- gdh: enables, IDA PMID:9238103

alpha,alpha-trehalose-phosphate synthase (UDP-forming) activity (molecular function, GO:0003825)
- tpsp (Bifunctional trehalose-6-phosphate synthase/phosphatase): enables, EXP PMID:23626675

glucose 1-dehydrogenase [NAD(P)+] activity (molecular function, GO:0047936)
- gdh: enables, IDA PMID:9238103

manganese ion binding (molecular function, GO:0030145)
- cas4: enables, ISS

protein homodimerization activity (molecular function, GO:0042803)
- gdh: enables, IDA PMID:9238103

single-stranded DNA 5'-3' DNA exonuclease activity (molecular function, GO:0045145)
- cas4: enables, ISS

trehalose-phosphatase activity (molecular function, GO:0004805)
- tpsp: enables, EXP PMID:23626675

xylose binding (molecular function, GO:0033222)
- gdh: enables, IDA PMID:9238103

DNA catabolic process (biological process, GO:0006308)
- cas4: involved in, ISS

non-phosphorylated glucose catabolic process (biological process, GO:0019595)
- gdh: involved in, IDA PMID:9238103

Organism: Thermoproteus tenax Kra 1
